LINC02582
Homo sapiens, Enrichr library lncHUB lncRNA Co-Expression

Set type: genes whose expression correlates most with the named gene across public RNA-seq samples
Resource: https://amp.pharm.mssm.edu/lnchub/

Genes (100):
- DPPA2 (developmental pluripotency associated 2)
- ZSCAN10 (zinc finger and SCAN domain containing 10)
- ORC1 (origin recognition complex subunit 1)
- LSM12 (LSM12 homolog)
- DNMT3L (DNA methyltransferase 3 like)
- DPPA4 (developmental pluripotency associated 4)
- GDF3 (growth differentiation factor 3)
- NANOGP8 (Nanog homeobox retrogene P8)
- VENTX (VENT homeobox)
- HMGA1 (high mobility group AT-hook 1)
- CDC25A (cell division cycle 25A)
- MYBL2 (MYB proto-oncogene like 2)
- JARID2 (jumonji and AT-rich interaction domain containing 2)
- OOEP (oocyte expressed protein)
- NIP7 (nucleolar pre-rRNA processing protein NIP7)
- IGF2BP1 (insulin like growth factor 2 mRNA binding protein 1)
- DDX47 (DEAD-box helicase 47)
- ZNF723 (zinc finger protein 723)
- NANOG (Nanog homeobox)
- DLGAP5 (DLG associated protein 5)
- TNFRSF8 (TNF receptor superfamily member 8)
- MRGPRX1 (MAS related GPR family member X1)
- USP44 (ubiquitin specific peptidase 44)
- KLF18 (KLF transcription factor 18)
- UTF1 (undifferentiated embryonic cell transcription factor 1)
- TRIM75 (tripartite motif containing 75)
- SOX15 (SRY-box transcription factor 15)
- GBX2 (gastrulation brain homeobox 2)
- MRS2 (magnesium transporter MRS2)
- TPRX1 (tetrapeptide repeat homeobox 1)
- ARID3B (AT-rich interaction domain 3B)
- TRIM71 (tripartite motif containing 71)
- NLRP7 (NLR family pyrin domain containing 7)
- LIN28A (lin-28 RNA binding posttranscriptional regulator A)
- SALL4 (spalt like transcription factor 4)
- TRIML2 (tripartite motif family like 2)
- CCNF (cyclin F)
- PIF1 (PIF1 5'-to-3' DNA helicase)
- TNFSF9 (TNF superfamily member 9)
- TERF1 (telomeric repeat binding factor 1)
- TCOF1 (treacle ribosome biogenesis factor 1)
- CENPA (centromere protein A)
- HOXB1 (homeobox B1)
- TUBA1C (tubulin alpha 1c)
- ARGFX (arginine-fifty homeobox)
- LIN28B (lin-28 RNA binding posttranscriptional regulator B)
- ORC6 (origin recognition complex subunit 6)
- VRTN (vertebrae development associated)
- DND1 (DND microRNA-mediated repression inhibitor 1)
- UPP1 (uridine phosphorylase 1)
- SERPINB9 (serpin family B member 9)
- RAD51 (RAD51 recombinase)
- HROB (homologous recombination factor with OB-fold)
- SLC7A3 (solute carrier family 7 member 3)
- KHDC1L (KH domain containing 1 like)
- ZIC3 (Zic family zinc finger 3)
- PRDM14 (PR/SET domain 14)
- OIP5 (Opa interacting protein 5)
- DNMT3B (DNA methyltransferase 3 beta)
- NOP2 (NOP2 nucleolar protein)
- ZNF600 (zinc finger protein 600)
- KLRG2 (killer cell lectin like receptor G2)
- POU5F1B (POU class 5 homeobox 1B)
- ZNF296 (zinc finger protein 296)
- NLRP2 (NLR family pyrin domain containing 2)
- CDX4 (caudal type homeobox 4)
- ZFP42 (ZFP42 zinc finger protein)
- HES3 (hes family bHLH transcription factor 3)
- HELLS (helicase, lymphoid specific)
- USP28 (ubiquitin specific peptidase 28)
- ZNF878 (zinc finger protein 878)
- SKA3 (spindle and kinetochore associated complex subunit 3)
- CRIPTO (cripto, EGF-CFC family member)
- WDHD1 (WD repeat and HMG-box DNA binding protein 1)
- TLE7 (TLE family member 7)
- SHPK (sedoheptulokinase)
- KLF17 (KLF transcription factor 17)
- FRAT2 (FRAT regulator of Wnt signaling pathway 2)
- L1TD1 (LINE1 type transposase domain containing 1)
- POU5F1 (POU class 5 homeobox 1)
- NUDT15 (nudix hydrolase 15)
- ZFP57 (ZFP57 zinc finger protein)
- YARS2 (tyrosyl-tRNA synthetase 2)
- ZYG11A (zyg-11 family member A, cell cycle regulator)
- CTTN (cortactin)
- DCAF4 (DDB1 and CUL4 associated factor 4)
- TEAD4 (TEA domain transcription factor 4)
- DPPA3 (developmental pluripotency associated 3)
- TRIM60 (tripartite motif containing 60)
- PRR23B (proline rich 23B)
- ABHD12B (abhydrolase domain containing 12B)
- ERCC6L (ERCC excision repair 6 like DNA helicase)
- C19orf85 (chromosome 19 open reading frame 85)
- TET1 (tet methylcytosine dioxygenase 1)
- HESX1 (HESX homeobox 1)
- NODAL (nodal growth differentiation factor)
- HHLA1 (HHLA1 neighbor of OC90)
- FOXH1 (forkhead box H1)
- ATAD3B (ATPase family AAA domain containing 3B)
- DPPA5 (developmental pluripotency associated 5)
